Organism: Homo sapiens
Source: Harmonizome dataset GeneSigDB Published Gene Signatures
Set type: PubMedID
Association: gene-PubMedID associations by PubMedID of publication reporting gene signature
Measurement: association by data aggregation

Genes (142):
EFNA5, RRM2, PDPN, PRKAR1A, PCNA, RRAS2, CHST11, TMEM258, TSFM, EML1, PRC1, JPH1, SLC45A1, TMEM131L, GJA4, EPM2AIP1, NPHP1, RGS6, POFUT4, RNF150, MORF4L1, FBXL7, GULP1, NKX2-8, TNC,
NUDT5, CHAT, ENDOD1, THAP8, GSC, MMP24, HOXC12, H2AC25, CCDC185, CALM2, H2BC11, CMTM1, HK2, KCNK12, C12orf42, USP44, NKX2-2, PLEKHG6, PGF, DDAH2, PBXIP1, IGLL1, DNTT, EXOC8, XRRA1,
SMG7, SLC6A12, IGFBP7, NR2F2, AOC3, SECISBP2, RIN3, ARID4B, PNLIPRP2, SAXO6, FXYD2, TMED3, BAALC, EPHA5, RARA, THRA, KLF3, NCAPH2, CDCA5, BATF2, AHNAK2, GTPBP4, TYMSOS, LANCL1, IDH2,
NCKAP1, NGFR, BCAP31, RPL36AL, KIF12, GRIK5, PON2, PLEKHH2, PTP4A2, KNL1, TACR1, CYP24A1, CA5A, PRICKLE1, MX2, CD9, TNFRSF1A, OLFML3, TYROBP, TUBGCP3, EDN2, BTG4, CDS1, TMEM45A, ASXL1,
ZNF746, NOVA1, STX17, C18ORF21, PTPN13, TMEM41B, PDLIM3, DMTN, UBC, TOMM22, PHF5A, GPHN, GALNT6, PRIMA1, MGRN1, CARHSP1, PFN2, DYNC1H1, FAM110B, PRR34, RET, ATP12A, ANAPC1, SLC6A2, STX18,
ANK1, HCN4, KRT78, PAXX, RGMB, KHDRBS3, WFDC2, PTTG1, HOXB5, ALX3, MLF1, PRKACA, MACF1, HSPA4L, RHOH, HLF, NPAS3

Set: 19168792-TableS5
Study: PMID:19168792
Link: http://genesigdb.org/genesigdb/signaturedetail.jsp?signatureId=19168792-TableS5
